Compound: 1-Deazaadenosine
Species: Homo sapiens
Database: DSigDB
Evidence: PubChem bioassay activity

Targets (1):
- TDP1 (tyrosyl-DNA phosphodiesterase 1): Potency 4.6109 uM; Potency 11.5821 uM
